TFAP4 (transcription factor AP-4)
Homo sapiens, DoRothEA

Confidence scale: A (highest, curated) to E (lowest, predicted from motifs or co-expression)

Confidence C, negative mode of regulation (1):
MDM2

Confidence C, positive mode of regulation (39):
GNA12, PRKCZ, FGFR3, TBC1D2B, AGPAT3, CSNK1D, PEMT, SVIL, PLEKHA7, ARHGEF10L, KIAA1217, DENND1A, DENND3, PLXNA2, ABTB2, TIAM2, SRGAP3, PENK, MYOM1, CYTH1, HDAC5, ZNF395, RGS3, ELAPOR1, JADE2,
BCAR1, JUP, ELL, PLEKHG5, MICAL2, CRTC1, EGFR, SYNJ2, KRT8, ATP2B2, TPM4, TRIO, MED15, GREB1
